# casparian strip

Organism: Homo sapiens
Source: Harmonizome dataset COMPARTMENTS Text-mining Protein Localization Evidence Scores
Set type: cellular component
Association: protein-cellular component associations from automated text-mining of biomedical literature
Measurement: association by text-mining

Region of plant cell wall specialised to act as a seal to prevent back leakage of secreted material (analogous to tight junction between epithelial cells). Found particularly where root parenchymal cells secrete solutes into xylem vessels. The barrier is composed of suberin; a fatty substance, containing long chain fatty acids and fatty esters, also found in the cell walls of cork cells (phellem) in higher plants. (Gene Ontology, GO_0048226)

Genes (3):
- CARD17P (caspase recruitment domain family member 17, pseudogene)
- DECR1 (2,4-dienoyl-CoA reductase 1)
- MGAM (maltase-glucoamylase)
